Organism: Mus musculus
Source: Gene Ontology annotations
Aspect: biological process
Evidence codes: IBA biological aspect of ancestor; IEA electronic annotation; IMP mutant phenotype; ISO sequence orthology; ISS sequence or structural similarity

Genes annotated directly (8):
- Atp23: involved in, IBA
- Atp5f1d (ATP synthase F1 subunit delta): involved in, ISS; IEA; ISO
- Atpaf1: involved in, IMP PMID:34375736; IBA
- Atpaf2: involved in, ISS; IBA; IEA; ISO
- Fmc1: involved in, ISS; IBA; IEA
- Oxa1l (oxidase assembly 1-like): involved in, IEA; ISO
- Tmem242 (transmembrane protein 242): involved in, IEA; ISO
- Tmem70 (transmembrane protein 70): involved in, IMP PMID:28173120; IMP PMID:31652072; ISS; IBA; 2 more

GO term: mitochondrial proton-transporting ATP synthase complex assembly
The aggregation, arrangement and bonding together of a proton-transporting ATP synthase in the mitochondrial inner membrane.
Identifier: GO:0033615
Parent terms: is a mitochondrial respiratory chain complex assembly; is a proton-transporting ATP synthase complex assembly
